Compound: OLOPATADINE HYDROCHLORIDE
Species: Homo sapiens
Database: DSigDB
Evidence: PubChem bioassay activity

Targets (2):
- S100A4 (S100 calcium binding protein A4)
- PLA2G7 (phospholipase A2 group VII)
